Gene set: PMC3141289 F1
Species: Homo sapiens
Database: Enrichr library PFOCR Pathways 2023
Study: PMC3141289
Set type: genes read from a pathway figure of a published paper
Resource: https://pfocr.wikipathways.org/

Genes (10):
- CNTF (ciliary neurotrophic factor)
- EGF (epidermal growth factor)
- EGFR (epidermal growth factor receptor)
- IL21 (interleukin 21)
- IL22 (interleukin 22)
- IL22B
- IL27 (interleukin 27)
- IL6R (interleukin 6 receptor)
- STAT3 (signal transducer and activator of transcription 3)
- TGFA (transforming growth factor alpha)
